# NCI-H187

Organism: Homo sapiens
Source: Harmonizome dataset COSMIC Cell Line Gene CNV Profiles
Set type: cell line
Association: gene-cell line associations by copy number variation of gene across cell lines
Measurement: copy number variation by microarray

Low copy number (3):
RB1-DT RB1 BTNL3
